Signature: Viral_Ruutu02_16genes
Species: Homo sapiens
Database: GeneSigDB
Description: Table I ? Upregulated Genes in all Passages of UT-DEC-1 (an HPV-33-positive cell line) Compared to Control Keratinocytes and Average Fold of Upregulation
Tissue: Viral
Study organism: Human
Platform: Clontech_Atlas_13K
Source paper: PMID 12115547, Table11

Genes (14):
LDHB KLF6 CCNG1 CCNB1 PTP4A1 GSPT1 MCM4 MELK EIF2AK2 CDK1 SEPTIN7 RBBP4 RAD21 RAC1
